complex cortical dysplasia with other brain malformations 12
Homo sapiens, Rat Genome Database disease ontology annotations

A complex cortical dysplasia with other brain malformations characterized by severe to profound neurodevelopmental delay with absent speech, central hypotonia, peripheral spasticity, cortical visual impairment, and dysmorphic craniofacial features that has material basis in homozygous or compound heterozygous mutations in the CAMSAP1 gene on chromosome 9q34.

Identifier: DOID:0061141
Synonyms: CAMSAP1-RELATED NEURONAL MIGRATION DISORDER; CDCBM12; CORTICAL DYSPLASIA, COMPLEX, WITH OTHER BRAIN MALFORMATIONS 12
Parent terms: is a autosomal recessive disease; is a complex cortical dysplasia with other brain malformations
Evidence codes: IAGP association of genotype and phenotype

Genes annotated directly (1):
- CAMSAP1 (calmodulin regulated spectrin associated protein 1): IAGP from OMIM; IAGP from ClinVar PMID:25741868
